Gene set: determination of left/right symmetry
Species: Homo sapiens
Database: Harmonizome dataset GO Biological Process Annotations 2025
Description: The establishment of an organism's body plan or part of an organism with respect to the left and right halves. The pattern can either be symmetric, such that the halves are mirror images, or asymmetric where the pattern deviates from this symmetry. (Gene Ontology, GO_0007368)
Link: http://amigo.geneontology.org/amigo/term/GO:0007368
Set type: biological process
Association: gene-biological process associations from curated gene annotations
Measurement: association by literature curation

Genes (53):
BBS7, CRIPTO3, PITX2, CER1, MEGF8, OFD1, DNAAF19, FOXJ1, NCLN, ARL6, SMAD2, RFX3, LEFTY1, DNAAF11, NOMO3, SHH, ZIC3, ODAD4, CFAP45, DNAAF4, CFAP52, NOTCH1, CFAP53, CCDC39, CITED2,
CFC1B, NPHP3, PKD1L1, DNAH5, DNAH11, ODAD2, ODAD3, MMP21, CIROP, KIF3B, DNAI2, PIERCE2, GALNT11, CFC1, FOXH1, NODAL, CCDC40, DNAAF1, STIL, ENKUR, PRKD2, PIERCE1, SMOX, DLL1, TBX1,
MKKS, DNAI1, DAND5
